inositol-3,4,5,6-tetrakisphosphate 1-kinase activity
Xenopus laevis, Gene Ontology annotations

Catalysis of the reaction: 1D-myo-inositol 3,4,5,6-tetrakisphosphate + ATP = 1D-myo-inositol 1,3,4,5,6-pentakisphosphate + ADP + H+.

Identifier: GO:0047325
Synonyms: inositol 3,4,5,6-tetrakisphosphate 1-kinase activity
Parent terms: is a inositol tetrakisphosphate kinase activity
Aspect: molecular function
Evidence codes: IEA electronic annotation

Genes annotated directly (2):
- itpk1.L (inositol-tetrakisphosphate 1-kinase L homeolog): enables, IEA
- XB5961849.L (provisional ortholog of inositol-tetrakisphosphate 1-kinase L homeolog): enables, IEA
